# chronic sinusitis

Organism: Homo sapiens
Source: Harmonizome dataset HPO Gene-Disease Associations
Set type: phenotype
Association: gene-phenotype associations by mapping disease genes to disease phenotypes
Measurement: association by data aggregation

A chronic form of sinusitis. (Human Phenotype Ontology, HP_0011109)

Genes (13):
- BLNK (B cell linker)
- CCDC39 (coiled-coil domain 39 molecular ruler complex subunit)
- CD79B (CD79b molecule)
- DNAAF19 (dynein axonemal assembly factor 19)
- DNAAF2 (dynein axonemal assembly factor 2)
- DNAI1 (dynein axonemal intermediate chain 1)
- DNAL1 (dynein axonemal light chain 1)
- MGP (matrix Gla protein)
- RPGR (retinitis pigmentosa GTPase regulator)
- RSPH9 (radial spoke head component 9)
- TAP1 (transporter 1, ATP binding cassette subfamily B member)
- TAP2 (transporter 2, ATP binding cassette subfamily B member)
- TAPBP (TAP binding protein)

Link: http://compbio.charite.de/hpoweb/showterm?id=HP:0011109
